# atrial septum morphogenesis (GO:0060413)

Organism: Mus musculus
Source: miEAA, GO Annotations indirect mature

microRNAs (55):
- mmu-miR-106a-5p
- mmu-miR-1192
- mmu-miR-1195
- mmu-miR-1199-5p
- mmu-miR-125b-1-3p
- mmu-miR-125b-5p
- mmu-miR-141-3p
- mmu-miR-144-3p
- mmu-miR-145a-5p
- mmu-miR-16-1-3p
- mmu-miR-17-5p
- mmu-miR-1894-5p
- mmu-miR-199a-5p
- mmu-miR-1a-3p
- mmu-miR-200a-3p
- mmu-miR-20a-5p
- mmu-miR-2136
- mmu-miR-23a-3p
- mmu-miR-23b-3p
- mmu-miR-298-5p
- mmu-miR-3089-5p
- mmu-miR-31-5p
- mmu-miR-324-5p
- mmu-miR-326-3p
- mmu-miR-329-3p
- mmu-miR-330-5p
- mmu-miR-335-3p
- mmu-miR-3473c
- mmu-miR-34b-3p
- mmu-miR-362-3p
- mmu-miR-370-3p
- mmu-miR-3971
- mmu-miR-466d-5p
- mmu-miR-466f-3p
- mmu-miR-466h-5p
- mmu-miR-466i-3p
- mmu-miR-466i-5p
- mmu-miR-466j
- mmu-miR-466k
- mmu-miR-466l-5p
- mmu-miR-466m-5p
- mmu-miR-466n-5p
- mmu-miR-466q
- mmu-miR-467f
- mmu-miR-495-3p
- mmu-miR-503-3p
- mmu-miR-5135
- mmu-miR-669c-3p
- mmu-miR-669m-5p
- mmu-miR-672-3p
- mmu-miR-709
- mmu-miR-7212-3p
- mmu-miR-760-5p
- mmu-miR-8118
- mmu-miR-93-5p
